Structure: adult fruitless pIP-i neuron
Species: Drosophila melanogaster
Database: Alliance of Genome Resources curated wild-type expression
Description: Adult fruitless neuron with its soma in the posterior inferior protocerebrum (Cachero et al., 2010). There is one of these cells per hemisphere and it is not sexually dimorphic (Cachero et al., 2010). Its arbors extend medially (Cachero et al., 2010).
Identifier: FBbt:00110495
Synonyms: fru-pIP-i; pIP-i neuron
Parent terms: is a supraesophageal ganglion neuron; is a fruitless expressing neuron; is a adult CNS neuron

Genes expressed here (1):
- fru (fruitless): (adult stage, in situ reporter) PMID:20832311
